Transcription factor: ZNF317 (zinc finger protein 317)
Species: Homo sapiens
Database: ChEA3 tissue library, colon
Content: genes co-expressed with the factor in samples of this tissue

Co-expressed genes (300):
RRP1B, SUPT16H, SMG8, DDX21, NUP50, SLC39A6, EPOP, DHX9, RRN3, KDM1A, MAK16, XPO5, POLR3H, PARP1, UTP18, POLR1B, ZNF146, NOP14, GTPBP4, POLR2B, PPAN-P2RY11, ILF2, CAMSAP1, FBXO45, QSOX2,
MCM3, NAT10, CDCA4, ZNF367, CCT8, TRIM37, CDC25A, ABCF2, NKRF, SOCS7, PPAT, CBX2, ZBTB39, PRPF4, RBAK, FOXK2, UBE2O, METAP2, RPA2, CBX8, RPA1, BAZ1B, CCNE1, CEP85, CCT2,
RIOK1, ATP6V1E2, SLBP, WDCP, EXO1, ADNP2, RPL6, AHCTF1, GEMIN5, DBIL5P, EIF3A, XRN2, LMNB2, EIF3D, CCT6A, WDHD1, SSRP1, POLR1F, CCNB3, MCM2, SNW1, RNF40, DNMT1, RNF4, MCM4,
LYG1, DHX37, WNT10B, CDK2, SRSF1, SMARCC1, RP11-155G14.5, TOPBP1, FOXD4, WDR82, PGAM5, ZNF202, TRAP1, EXOSC9, RPUSD2, NCAPD2, ALKBH8, CBFB, UHRF1, WDR43, UBFD1, MIEF1, NOC3L, NCAPG, ELAC2,
ZNF263, EZH2, CDCA2, TWNK, MRM2, USP39, NCAPG2, RP11-723O4.6, WDR3, NUP188, CRKL, USP10, EFTUD2, TENT4A, NCAPD3, ENTR1, PBK, NUP153, TSSK5P, IMPDH2, TMX2P1, STIP1, TNPO3, MCM6, GEMIN4,
MRM3, BMS1, XRCC5, KPNB1, RBBP8, NOP2, PAK6, TMPO, MTERF3, CSNK2A2, WDR5, SF3B2, ERCC6L, RRM1, ZKSCAN4, MCM10, MCM5, TCP1, PRC1, SERBP1, BIRC5, YBX1, RPSA, LRRC39, SMU1,
ARHGAP11A, SET, C4orf46, ARID3C, BRD7, CAMK2N2, GTF3C4, RPL12, LMNB1, PCGF6, NPM3, PHKA1, CDC6, ATMIN, AATF, RFC1, PPP1R8, CCT7, HMGB2, IPO5, MCIDAS, CSNK2A1, ICE1, MINAR1, UNG,
FOXD4L1, JAG2, HSP90AB1, RPL22L1, ESF1, COIL, CHAF1A, ABCE1, PAX9, WDR75, ACTG1, ZNF286A, CNBP, RPS6KB1, RBM12, ZIC2, CDCA7L, LYAR, KIF11, TGS1, HASPIN, TAF5, TRIM35, ETF1, MEX3D,
FTSJ3, USP1, CKAP5, DHX30, RACGAP1, TCF3, PPP2R5D, AGO1, PTPRU, EIF2S1, ORC1, TRIT1, EMC8, INTS2, SART3, DRG1, POLR1E, SMC3, NOC2L, LTV1, CPOX, DNA2, CDC7, POMGNT2, SAPCD2,
KMT5A, ALYREF, RPL5, MTHFD1L, ZNF184, PPP2CA, BUB1, NAA15, PDCD11, PLD6, PARP2, NIPA1, UTP14A, PHF13, SF3B3, ZNF48, ZFP1, TSR1, NUP160, PMS2CL, BCLAF1, ZIC5, DLGAP5, VARS2, ZKSCAN2,
BUB1B, RPL19, RAD23B, EEF2, UBTF, KIF2C, FAM241B, RPL29, IPPK, CLSPN, CHD4, MSH2, DUSP9, HSF2, ULBP3, RAET1K, HNRNPR, GTF3C1, KPNA2, SNRNP200, TASOR2, TXLNG, MCMBP, TAF4B, DCTN4,
CTCF, YRDC, THAP12, FASTKD5, TUBGCP3, NUCLEOLIN, CCT3, NF2, POLR3G, HNRNPF, ZNF689, PSMC1, CAD, CCT4, ZNF670, RNPS1, CUL1, SNRNP48, PRMT5, DBF4, PWP2, NSMCE3, DCLRE1A, PFKM, EEF1B2
